PMC3095770__F2
Homo sapiens, Harmonizome dataset PFOCR Pathway Figure Associations 2023

Hypothalamic proopiomelanocortin processing and the regulation of energy balance (Pathway Figure Optical Character Recognition, )

Study: PMC3095770
Link: https://pfocr.wikipathways.org/figures/PMC3095770__F2.html
Set type: pathway

Genes (7):
CPE, NHLH2, PCSK1, PCSK2, POMC, PRCP, STAT3
